Organism: Homo sapiens
Source: Human Phenotype Ontology gene annotations

Genes with this phenotype in their diseases (12):
- CARD14 (caspase recruitment domain family member 14): Pityriasis rubra pilaris (ORPHA:2897, occasional)
- CD28 (CD28 molecule): Sézary syndrome (ORPHA:3162, very frequent)
- COL7A1 (collagen type VII alpha 1 chain): Dystrophic epidermolysis bullosa pruriginosa (ORPHA:89843, frequent)
- CSTA (cystatin A): peeling skin syndrome 4 (OMIM:607936)
- CTLA4 (cytotoxic T-lymphocyte associated protein 4): Sézary syndrome (ORPHA:3162, very frequent)
- FLT4 (fms related receptor tyrosine kinase 4): Milroy disease (ORPHA:79452, occasional)
- HLA-DRA (major histocompatibility complex, class II, DR alpha): Graham Little-Piccardi-Lassueur syndrome (ORPHA:505, frequent)
- LBR (lamin B receptor): Reynolds syndrome (ORPHA:779, occasional)
- NTRK1 (neurotrophic receptor tyrosine kinase 1): Hereditary sensory and autonomic neuropathy type 4 (ORPHA:642, frequent); hereditary sensory and autonomic neuropathy type 4 (OMIM:256800)
- OSMR (oncostatin M receptor): amyloidosis, primary localized cutaneous, 1 (OMIM:105250, 16/16)
- SPINK5 (serine peptidase inhibitor Kazal type 5): Netherton syndrome (OMIM:256500, 4/5)
- TNFRSF1B (TNF receptor superfamily member 1B): Sézary syndrome (ORPHA:3162, very frequent)

Further genes annotated to more specific terms (1):
KRT10

Phenotype: Lichenification
Thickening and hardening of the epidermis seen with exaggeration of normal skin lines.
Identifier: HP:0100725
Parent terms: is a Abnormal skin morphology
Child terms with annotated genes: Flexural lichenification (2)
